Organism: Rattus norvegicus
Source: Rat Genome Database disease ontology annotations
Evidence codes: ISO sequence orthology

Genes annotated directly (1):
- Cfl2 (cofilin 2): ISO from CTD; ISO from OMIM; ISO from ClinVar PMID:17576681

Disease: nemaline myopathy 7
A nemaline myopathy characterized by very early onset of hypotonia and delayed motor development that has material basis in homozygous mutation in the CFL2 gene on chromosome 14q13.
Identifier: DOID:0110934
Synonyms: NEM7; nemaline myopathy 7, autosomal recessive
Parent terms: is a autosomal recessive disease; is a nemaline myopathy
